Organism: Homo sapiens
Source: Enrichr library DSigDB
Set type: genes related to a drug: targets, kinase assay hits, perturbation signatures and literature links
Resource: http://tanlab.ucdenver.edu/DSigDB/DSigDBv1.0/

Genes (25):
- THRB (thyroid hormone receptor beta)
- RNASEH1 (ribonuclease H1)
- CBFB (core-binding factor subunit beta)
- ALOX5 (arachidonate 5-lipoxygenase)
- CDC25B (cell division cycle 25B)
- USP2 (ubiquitin specific peptidase 2)
- HSD17B10 (hydroxysteroid 17-beta dehydrogenase 10)
- POLK (DNA polymerase kappa)
- HPGD (15-hydroxyprostaglandin dehydrogenase)
- BLM (BLM RecQ like helicase)
- ALOX15 (arachidonate 15-lipoxygenase)
- DHODH (dihydroorotate dehydrogenase (quinone))
- ALOX15B (arachidonate 15-lipoxygenase type B)
- POLL (DNA polymerase lambda)
- USP1 (ubiquitin specific peptidase 1)
- KDM4E (lysine demethylase 4E)
- KAT2A (lysine acetyltransferase 2A)
- CASP1 (caspase 1)
- IDO1 (indoleamine 2,3-dioxygenase 1)
- RECQL (RecQ like helicase)
- DUSP1 (dual specificity phosphatase 1)
- MAPT (microtubule associated protein tau)
- ALDH1A1 (aldehyde dehydrogenase 1 family member A1)
- VDR (vitamin D receptor)
- RUNX1 (RUNX family transcription factor 1)

Set: juglone TTD 00008752
